water channel activity (GO:0015250)
Caenorhabditis elegans, WormEnrichr library GO Molecular Function 2018

Set type: genes annotated to a Gene Ontology molecular function

Genes (9):
aqp-10 aqp-3 aqp-4 aqp-5 aqp-6 aqp-2 aqp-9 aqp-7 aqp-11
